Organism: Rattus norvegicus
Source: Gene Ontology annotations
Aspect: biological process
Evidence codes: IEA electronic annotation; ISO sequence orthology; ISS sequence or structural similarity

Genes annotated directly (3):
- Emp2 (epithelial membrane protein 2): involved in, ISS; ISO
- Hey1 (hes-related family bHLH transcription factor with YRPW motif 1): involved in, ISO
- Hey2 (hes-related family bHLH transcription factor with YRPW motif 2): involved in, IEA; ISO

Further genes annotated to more specific terms (14):
Adm Asb4 Cd34 Ceacam1 Dsp Kdr Ramp2 Rap1a Rapgef2 Rin2 Rras Rtn4 Tmem100 Ucn2

GO term: regulation of vasculogenesis
Any process that modulates the frequency, rate or extent of vasculogenesis.
Identifier: GO:2001212
Synonyms: regulation of vascular morphogenesis
Parent terms: is a regulation of cell differentiation
Regulates: regulates vasculogenesis
Child terms with annotated genes: negative regulation of vasculogenesis (2); positive regulation of vasculogenesis (12)
